lymph gland crystal cell differentiation
Drosophila melanogaster, Gene Ontology annotations

The process in which a relatively unspecialized larval lymph gland-derived hemocyte precursor cell acquires the specialized features of a crystal cell. Crystal cells are a class of cells that contain crystalline inclusions and are involved in the melanization of pathogenic material in the hemolymph.

Identifier: GO:0035170
Parent terms: is a larval lymph gland hemocyte differentiation; is a crystal cell differentiation
Aspect: biological process
Evidence codes: IGI genetic interaction; IMP mutant phenotype

Genes annotated directly (11):
- rl (rolled): involved in, IMP PMID:23603494
- asrij (asrij): acts upstream of negative effect, IMP PMID:22110713; IMP PMID:34295888
- pnt (pointed): involved in, IMP PMID:23603494
- Ras85D (Ras oncogene at 85D): involved in, IMP PMID:23603494
- Drp1 (Dynamin related protein 1): acts upstream of positive effect, IGI with asrij PMID:34295888
- Marf (Mitochondrial assembly regulatory factor): acts upstream of negative effect, IGI with asrij PMID:34295888; IMP PMID:34295888
- wg (wingless): involved in, IMP PMID:19460351
- htl (heartless): involved in, IMP PMID:23603494
- ths (thisbe): involved in, IMP PMID:23603494
- ush (u-shaped): involved in, IMP PMID:23603494
- pyr (pyramus): involved in, IMP PMID:23603494
